# interleukin-10 binding

Organism: Homo sapiens
Source: Gene Ontology annotations
Aspect: molecular function
Evidence codes: IEA electronic annotation

Binding to interleukin-10.

Genes annotated directly (1):
- IL10RA (interleukin 10 receptor subunit alpha): enables, IEA

Identifier: GO:0019969
Synonyms: IL-10 binding
Parent terms: is a growth factor binding; is a cytokine binding
